Organism: Xenopus tropicalis
Source: Gene Ontology annotations
Aspect: molecular function
Evidence codes: IBA biological aspect of ancestor

Genes annotated directly (2):
- sat1: enables, IBA
- satl1: enables, IBA

GO term: spermidine binding
Binding to spermidine, N-(3-aminopropyl)-1,4-diaminobutane.
Identifier: GO:0019809
Parent terms: is a polyamine binding; is a cation binding
